Organism: Homo sapiens
Source: Orphanet rare diseases and associated genes

Associated genes (1):
- FBN1 (fibrillin 1): candidate gene tested, (not yet assessed)

Disease: Glaucoma-ectopia lentis-microspherophakia-stiff joints-short stature syndrome
A rare genetic, syndromic eye disorder characterized by progressive joint stiffness, glaucoma, short stature and lens dislocation. This syndrome shows similarities to Moore-Federman syndrome.
Identifier: ORPHA:2084
Parent terms: is a Syndromic microspherophakia; is a Syndromic ectopia lentis; is a Syndromic genetic ectopia lentis
